Organism: Homo sapiens
Source: miEAA, GO Annotations indirect mature

microRNAs (70):
hsa-miR-1207-5p hsa-miR-1293 hsa-miR-16-5p hsa-miR-188-5p hsa-miR-18a-5p hsa-miR-192-5p hsa-miR-193b-3p hsa-miR-1976 hsa-miR-214-3p hsa-miR-215-5p hsa-miR-23a-5p hsa-miR-23b-3p hsa-miR-23b-5p hsa-miR-296-3p hsa-miR-29b-2-5p hsa-miR-30a-5p hsa-miR-34a-5p hsa-miR-34c-5p hsa-miR-3619-5p hsa-miR-363-5p hsa-miR-3714 hsa-miR-3925-3p hsa-miR-4277 hsa-miR-4279 hsa-miR-4310
hsa-miR-4328 hsa-miR-4436b-3p hsa-miR-4468 hsa-miR-4483 hsa-miR-449a hsa-miR-449b-5p hsa-miR-4632-5p hsa-miR-4639-5p hsa-miR-4685-5p hsa-miR-4711-5p hsa-miR-4763-3p hsa-miR-4793-5p hsa-miR-5196-3p hsa-miR-541-3p hsa-miR-584-3p hsa-miR-605-3p hsa-miR-6510-5p hsa-miR-6512-3p hsa-miR-654-5p hsa-miR-6720-5p hsa-miR-6735-5p hsa-miR-6742-5p hsa-miR-6745 hsa-miR-6748-5p hsa-miR-6756-5p
hsa-miR-6766-5p hsa-miR-6769a-5p hsa-miR-6769b-5p hsa-miR-6808-5p hsa-miR-6814-5p hsa-miR-6823-5p hsa-miR-6837-5p hsa-miR-6849-3p hsa-miR-6879-5p hsa-miR-6893-5p hsa-miR-7157-5p hsa-miR-744-5p hsa-miR-761 hsa-miR-766-3p hsa-miR-7843-5p hsa-miR-92a-2-5p hsa-miR-92a-3p hsa-miR-93-3p hsa-miR-940 hsa-miR-941

microRNA set: positive regulation of anaphase-promoting complex-dependent catabolic process (GO:1905786)
